IL-9 Signaling Pathway
Homo sapiens, miEAA, miRPathDB WikiPathways mature

microRNAs (32):
- hsa-miR-1255a
- hsa-miR-1255b-5p
- hsa-miR-126-3p
- hsa-miR-142-5p
- hsa-miR-143-3p
- hsa-miR-15b-5p
- hsa-miR-181a-5p
- hsa-miR-200a-3p
- hsa-miR-223-3p
- hsa-miR-23b-3p
- hsa-miR-28-5p
- hsa-miR-29b-1-5p
- hsa-miR-29b-3p
- hsa-miR-30c-5p
- hsa-miR-3157-5p
- hsa-miR-34a-5p
- hsa-miR-371b-3p
- hsa-miR-378a-3p
- hsa-miR-424-5p
- hsa-miR-448
- hsa-miR-4643
- hsa-miR-4691-3p
- hsa-miR-487a-3p
- hsa-miR-494-3p
- hsa-miR-497-5p
- hsa-miR-5000-5p
- hsa-miR-550a-3p
- hsa-miR-6789-3p
- hsa-miR-6834-5p
- hsa-miR-8080
- hsa-miR-874-3p
- hsa-miR-9-3p
